FOXN2 (forkhead box N2)
Homo sapiens, ChEA3 tissue library, urinary

Content: genes co-expressed with the factor in samples of this tissue

Co-expressed genes (300):
RASA2, APPL1, EPS15, RO60, MYNN, RGS18, SLC10A7, PIK3CA, ROCK2, BLZF1, NEK7, BMP2K, SOCS5, NEMP2, CDC73, AGFG1, ARL5A, KLHL20, DCUN1D1, MIER1, FASTKD2, KPNA4, RASAL2, TIFA, VRK2,
RP11-366M4.11, ZNF148, MAP3K2, SLC4A7, ZNF654, CD200R1, SP3, STK17B, TLR6, AC159540.14, PDCD10, GORAB, TMEM14EP, P2RY13, STAM2, USP38, ZBTB41, EDEM3, DNAJB14, SPAST, GNPDA2, PPP4R3B, P2RY14, STRN, ATF6,
MARCHF7, ASTE1, ZBTB11, TANK, CXCR6, ACAP2, ATF2, PPP1CB, ARMC8, CLOCK, RP11-767N6.2, RP11-216N14.7, METTL15P1, BTLA, IL18R1, C2orf69, RP11-244H3.4, CNST, FYTTD1, RAB8B, CFAP97, RPS26P21, DENND1B, PRKD3, MTND5P5,
CTLA4, TLR1, ANKRD28, RAB3GAP2, MOB1A, PIKFYVE, GFPT1, OPA1, NAP1L4P1, PTPN4, LRRC8C, AL132640.1, TSLIG2, RP11-272L13.4, SH3GLB1, ETAA1, EXOC1, RP11-182I10.2, AC096921.2, LDHAP2, NDUFAF4P4, ARFIP1, RP11-17P16.2, ZNF644, RCHY1,
RP11-586E1.1, CBX5P1, ACKR4, RP11-397P13.7, RAB33B, LIN54, DUSP11, CLIP4, VAMP4, HMGB1P3, AC074367.1, SMARCAD1, LARP1B, MARCHF1, KLHL28, GCFC2, HTR5BP, RP11-384A12.1, SPCS3, DUTP1, DHX36, GSK3B, CATSPERT, CENPC, CAMSAP2,
RP11-568G11.4, AURKAP1, AHCTF1, MFSD8, EEF1A1P32, DCAF17, AC069063.2, FAM204BP, CLDND1, ZNF281, TRMT13, RLF, RP11-225N10.3, USO1, MBNL1, NPM1P29, AC079807.3, TRNT1, RP11-739N20.3, STYX, AC007256.5, CD302, KCNAB1, RP11-341N2.5, MTRNR2L7,
EBLN2, GCA, RBM45, WDFY1, RP11-17G11.1, ACTR3, RP11-551G24.2, RP11-182I10.1, DNAJC19P5, PDS5A, ZNF518B, RP11-767L7.1, HMGN1P8, ZNF35, USP53, RAD51AP1P1, RP11-315D13.1, CNOT6L, AC023271.1, PRMT9, ZNF501, MTATP8P1, CWC22, EDDM3CP, TXNP6,
TRIM60P14, CAPZA1, AC018463.4, MAN1A2, ELOCP19, RPS12P5, EIF2S2P5, REST, RP11-478C1.8, SUCO, ZMPSTE24, RSBN1, ATP5MC2P3, CALM2, WDR47, GPRIN3, PP2D1, ATP13A3, CCR5, IL24, TPM3P7, RALGPS2, C3orf49, GPR75, RP11-365D23.4,
NDUFB4P1, HSPA8P19, ACSL3, AC006994.1, SH2D1B, RP11-537E18.1, TMPPE, RP11-378J18.6, RP11-330C7.3, RP11-301G23.1, NBPF2P, CRYBG3, GAPDHP49, FAM177B, SLAMF6, VPS26BP1, PRDX3P4, BBX, AC010733.5, TIGIT, FTH1P3, DTHD1, PTPN2P1, AC140076.1, RP11-170N16.2,
RP11-537I16.2, RP11-27M5.1, PTP4A2, GNB4, RPS6KC1, AC019070.1, AP1AR, AASDH, RP11-529H22.1, TRAT1, SLAIN2, TSEN15P2, AC009303.3, CD1E, RPL5P4, HSPE1P13, MTND4P23, HNRNPA1P68, RPL23AP40, RPE, FCF1P7, GAPDHP33, PABPC1P1, DDX59, MNDA,
RP11-453E17.4, TBC1D23, ASXL2, RP11-731J8.1, OSBPL11, GDI2P2, CCDC39, CHIC2, RPL36AP15, ARL8B, FHIP2A, GTF2A1L, CYTIP, DPRXP1, RP11-311B14.1, SKIL, ZBTB8OSP1, RP11-392O18.2, YBX1P3, AC021106.1, ATP8A1, RP11-475E11.2, RPL17P17, CCR2, STXBP3,
PYHIN1, HIGD1AP14, MTND5P25, RP11-334A14.2, MORF4L1P1, UBA3, RPL31P20, RP11-296O14.2, RP11-271C24.3, VPS26AP1, GCC2, TASOR, PPP1R8P1, EEF1B2P7, RPS3AP12, KIAA1143, NSUN3, RBMXL1, RP11-592P9.3, PTGES3P2, HSPE1P25, LYG2, APOBEC4, RP11-102M11.1, SLC2A3P2
